# enhancer sequence-specific DNA binding (GO:0001158)

Organism: Drosophila melanogaster
Source: FlyEnrichr library GO Molecular Function 2018
Set type: genes annotated to a Gene Ontology molecular function

Genes (38):
- abd-A (abdominal A)
- Abd-B (Abdominal B)
- Antp (Antennapedia)
- apt (apontic)
- brk (brinker)
- CG1663 (uncharacterized protein)
- ci (cubitus interruptus)
- crc (cryptocephal)
- CrebA (Cyclic-AMP response element binding protein A)
- Dfd (Deformed)
- disco (disconnected)
- Doc1 (Dorsocross1)
- ems (empty spiracles)
- en (engrailed)
- eve (even skipped)
- exd (extradenticle)
- ey (eyeless)
- ftz (fushi tarazu)
- gcm (glial cells missing)
- gt (giant)
- hb (hunchback)
- hth (homothorax)
- Mad (Mothers against dpp)
- Mef2 (Myocyte enhancer factor 2)
- Nf-YB (Nuclear factor Y-box B)
- opa (odd paired)
- pan (pangolin)
- pho (pleiohomeotic)
- phol (pleiohomeotic like)
- sd (scalloped)
- slp1 (sloppy paired 1)
- Su(H) (Suppressor of Hairless)
- sv (shaven)
- tin (tinman)
- ttk (tramtrack)
- tup (tailup)
- Ubx (Ultrabithorax)
- vvl (ventral veins lacking)
